# Episodic vomiting

Organism: Homo sapiens
Source: Enrichr library DisGeNET
Set type: genes associated with a disease
Resource: https://www.disgenet.org

Genes (21):
- MT-TF (mitochondrially encoded tRNA phenylalanine)
- MT-ND6 (mitochondrially encoded NADH dehydrogenase 6)
- GK (glycerol kinase)
- MT-TL1 (mitochondrially encoded tRNA leucine 1 (UUA/G))
- PNPLA8 (patatin like domain 8, phospholipase A2)
- SHANK3 (SH3 and multiple ankyrin repeat domains 3)
- MT-TW (mitochondrially encoded tRNA tryptophan)
- MT-CO2 (mitochondrially encoded cytochrome c oxidase II)
- MT-CYB (mitochondrially encoded cytochrome b)
- D2HGDH (D-2-hydroxyglutarate dehydrogenase)
- MT-TS2 (mitochondrially encoded tRNA serine 2 (AGU/C))
- MT-TK (mitochondrially encoded tRNA lysine)
- MT-CO1 (mitochondrially encoded cytochrome c oxidase I)
- SLC25A15 (solute carrier family 25 member 15)
- MT-TS1 (mitochondrially encoded tRNA serine 1 (UCN))
- MT-CO3 (mitochondrially encoded cytochrome c oxidase III)
- MT-TQ (mitochondrially encoded tRNA glutamine)
- MT-ND5 (mitochondrially encoded NADH dehydrogenase 5)
- MT-TV (mitochondrially encoded tRNA valine)
- MT-TC (mitochondrially encoded tRNA cysteine)
- MT-ND1 (mitochondrially encoded NADH dehydrogenase 1)
